fibre tract
Homo sapiens, Harmonizome dataset TISSUES Text-mining Tissue Protein Expression Evidence Scores

A bundle of nerve fibers (axons) having a common origin, termination, and function. (BRENDA Tissue and Enzyme Source Ontology, BTO_0002191)

Set type: tissue
Association: protein-tissue associations from automated text-mining of biomedical literature
Measurement: association by text-mining

Genes (268):
BCS1L, ZNF385D, CHAT, RTN4, CNTN2, CDH4, AMIGO1, MBP, TH, ACHE, NDST4, NCAN, FZD3, UBL7, AMIGO3, GFAP, ATXN3, TTK, BCAN, TSEN34, MAG, FBXO45, CDH7, OMG, NOTCH1,
ATXN7, PNMT, CDH19, MYRF, TSEN2, CALB2, TUBA8, VCAN, DRAXIN, AUTS2, CALB1, MAP1B, TNC, NTN1, DTNA, AGRN, DLX2, CDH9, TSEN54, NRCAM, PLEKHG4, MYCBP2, TAC1, EDA, PTPRZ1,
MAPK14, DCX, PITX1, NCAM1, SEMA3A, TUBB2B, CDH2, EMP3, MAP2, NGF, SEMA3D, TAL2, PCDH9, DCDC2, IGLL5, EPYC, PORCN, PTP4A2, PIP4K2A, NRG1, GMDS, P2RY12, CEND1, EMX1, CLIP1,
GNRH1, HEPACAM, MLF1, BCHE, GAD2, CALCA, NEFH, NF1, FMR1, ERCC6, MAP4, NGFR, MAPT, NEUROD6, PHF1, STRN, ITGA8, AIF1, VASP, KCNJ9, CDH8, NRP2, SLC17A6, PTN, NTN4,
SLC32A1, NLGN3, LRCH4, DBH, EPB41L2, DCLK1, SEMA5A, SDC3, AMIGO2, SPG11, CDK20, NPS, SURF1, QPRT, APP, GLB1, HAAO, SPON1, TECTA, L1CAM, SEMA3B, PYY, BDNF, EPB41L1, CLCN2,
NPC1, ACKR5, THAP1, RAPH1, B3GAT1, SST, PRNP, NEUROD2, TNFRSF19, LINGO1, GJD2, P2RX2, KCNA1, POMC, ST8SIA4, COL4A2, FANCB, ADNP, TPP1, ROBO3, SLC39A4, PVALB, PON3, NPY, SEMA3C,
PLP1, KCNC4, RTN4R, CCK, ANK2, STK38, PSPN, GALC, FEZF2, SYP, EFNB3, BHLHE22, DNM2, MAP3K12, AVPR1A, MOG, ENO2, SMUG1, COA8, MANF, VIP, PARK7, POU3F4, HCRT, EVL,
GDNF, HSPA4, PSIP1, SNORA29, CA4, NTRK2, HYAL2, AQP4, UCN, ALDH5A1, CD68, SOX5, NTS, MYF5, RICTOR, SP8, B4GALNT1, ZNF185, RBSN, FOS, FSCN1, TBR1, FABP3, CYP27A1, SOD1,
NTF4, PCDH11Y, CGB7, MLC1, STXBP1, P2RX7, WWOX, S100A10, ZFYVE9, VIM, CGB5, ECI1, RBFOX3, NT5E, FKTN, LGALS4, NRP1, CSK, ARTN, HOXA1, CACNA1B, NPC2, GNRH2, TPH1, RAB8A,
NOCT, SPAM1, SACS, AOC2, NPTXR, KCNC1, MGAM, RAB27A, KCNA4, IDUA, IKBKG, LRPAP1, SPINK1, NRTN, EPHB3, OPRL1, KCNA2, EPHA4, FUS, RHCE, MYOD1, CXCR5, CTSA, SPHK1, SLC17A5,
SCN8A, GCH1, RHD, MIB1, GHSR, PNOC, COX5A, NES, CAMK2G, DDC, NPPC, CARTPT, SDF4, CTSC, GABBR1, NKX2-1, GAD1, TAMALIN
